intracellular triglyceride homeostasis (GO:0035356)
Homo sapiens, miEAA, GO Annotations indirect mature

microRNAs (136):
hsa-let-7c-5p, hsa-miR-122-5p, hsa-miR-124-3p, hsa-miR-125a-3p, hsa-miR-126-3p, hsa-miR-1269a, hsa-miR-1269b, hsa-miR-127-3p, hsa-miR-128-3p, hsa-miR-1288-5p, hsa-miR-1304-3p, hsa-miR-1306-5p, hsa-miR-132-3p, hsa-miR-133b, hsa-miR-1343-3p, hsa-miR-138-5p, hsa-miR-142-5p, hsa-miR-143-5p, hsa-miR-155-3p, hsa-miR-155-5p, hsa-miR-181a-5p, hsa-miR-181b-5p, hsa-miR-181c-5p, hsa-miR-186-5p, hsa-miR-192-3p,
hsa-miR-192-5p, hsa-miR-193b-3p, hsa-miR-199a-5p, hsa-miR-199b-5p, hsa-miR-200c-3p, hsa-miR-203a-3p, hsa-miR-204-5p, hsa-miR-2053, hsa-miR-214-3p, hsa-miR-215-5p, hsa-miR-216a-5p, hsa-miR-217-5p, hsa-miR-218-5p, hsa-miR-22-3p, hsa-miR-221-3p, hsa-miR-23a-5p, hsa-miR-23b-3p, hsa-miR-23b-5p, hsa-miR-2467-5p, hsa-miR-29c-3p, hsa-miR-30a-3p, hsa-miR-3133, hsa-miR-3174, hsa-miR-3188, hsa-miR-320a-3p,
hsa-miR-320c, hsa-miR-320e, hsa-miR-331-3p, hsa-miR-339-5p, hsa-miR-33a-3p, hsa-miR-34a-3p, hsa-miR-34a-5p, hsa-miR-3609, hsa-miR-3613-3p, hsa-miR-3664-3p, hsa-miR-373-3p, hsa-miR-3975, hsa-miR-409-3p, hsa-miR-4264, hsa-miR-4303, hsa-miR-4316, hsa-miR-4326, hsa-miR-4330, hsa-miR-4466, hsa-miR-4474-5p, hsa-miR-4476, hsa-miR-449a, hsa-miR-449b-5p, hsa-miR-4511, hsa-miR-4529-3p,
hsa-miR-4682, hsa-miR-4695-3p, hsa-miR-4772-3p, hsa-miR-4797-3p, hsa-miR-485-5p, hsa-miR-498-5p, hsa-miR-5001-3p, hsa-miR-5009-5p, hsa-miR-5089-3p, hsa-miR-509-3p, hsa-miR-5100, hsa-miR-520c-3p, hsa-miR-543, hsa-miR-548a-3p, hsa-miR-548ae-3p, hsa-miR-548ah-3p, hsa-miR-548ah-5p, hsa-miR-548aj-3p, hsa-miR-548am-3p, hsa-miR-548aq-3p, hsa-miR-548ar-3p, hsa-miR-548at-5p, hsa-miR-548az-3p, hsa-miR-548az-5p, hsa-miR-548e-3p,
hsa-miR-548f-3p, hsa-miR-548j-3p, hsa-miR-548t-5p, hsa-miR-548x-3p, hsa-miR-5571-3p, hsa-miR-5582-3p, hsa-miR-5582-5p, hsa-miR-569, hsa-miR-605-3p, hsa-miR-625-3p, hsa-miR-633, hsa-miR-6499-3p, hsa-miR-660-3p, hsa-miR-670-3p, hsa-miR-6736-3p, hsa-miR-6742-3p, hsa-miR-675-5p, hsa-miR-6778-3p, hsa-miR-6783-3p, hsa-miR-6787-3p, hsa-miR-6791-3p, hsa-miR-6829-3p, hsa-miR-6836-3p, hsa-miR-6852-5p, hsa-miR-6854-5p,
hsa-miR-6876-5p, hsa-miR-6884-5p, hsa-miR-6890-3p, hsa-miR-8058, hsa-miR-873-5p, hsa-miR-9-5p, hsa-miR-921, hsa-miR-92a-3p, hsa-miR-93-5p, hsa-miR-935, hsa-miR-939-3p
